Relations of Homo sapiens C6orf15 in MSigDB transcription factor motif sets, through Pathway Commons

C6orf15 has its expression controlled by CEBPA; MYOD1; NKX2-1; TCF3.